microRNA set: chromosome breakage
Species: Homo sapiens
Database: miEAA, miRPathDB GO Biological process mature

microRNAs (2):
hsa-let-7c-5p hsa-miR-125b-5p
